Organism: Homo sapiens
Source: Harmonizome dataset GO Biological Process Annotations 2015
Set type: biological process

Genes (7):
MAN2B1, MAN2B2, MAN2C1, PMM2, MAN2A1, PMM1, MAN2A2

Gene list: mannose metabolic process
The chemical reactions and pathways involving mannose, the aldohexose manno-hexose, the C-2 epimer of glucose. The D-(+)-form is widely distributed in mannans and hemicelluloses and is of major importance in the core oligosaccharide of N-linked oligosaccharides of glycoproteins. (Gene Ontology, GO_0006013)
Link: http://amigo.geneontology.org/amigo/term/GO:0006013
